uniporter activity
Danio rerio, Gene Ontology annotations

Catalysis of the transport of a single molecular species across a membrane; transport is independent of the movement of any other molecular species.

Identifier: GO:0015292
Synonyms: facilitated diffusion carrier; single-species transporter activity
Parent terms: is a secondary active transmembrane transporter activity
Child terms with annotated genes: membrane potential driven uniporter activity (4); dipeptide uniporter activity (1)
Aspect: molecular function
Evidence codes: IBA biological aspect of ancestor; ISS sequence or structural similarity

Genes annotated directly (2):
- mcu (mitochondrial calcium uniporter): enables, ISS; IBA
- slc16a12b (solute carrier family 16 member 12b): enables, ISS

Further genes annotated to more specific terms (5):
mfsd1 slc17a6a slc17a6b slc17a8 slc17a9a
